# Abnormal Heart Morphology (MP:0000266)

Organism: Mus musculus
Source: Enrichr library KOMP2 Mouse Phenotypes 2022
Set type: genes associated with a phenotype
Resource: https://www.mousephenotype.org/

Genes (462):
Dhcr7 Zbtb16 Eppin Psen2 Babam1 Epas1 Cd83 Slc38a11 Cd36 Abhd17c Phrf1 Dennd1a Gna15 Ucn3 Tfap4 Atf2 Six1 Pdik1l Srr Ift52 Rexo1 Mmp2 Spata31f3 Psmb11 Cand1
Pdcd6ip Otol1 Ap2s1 Clps Gpld1 Npas2 Cog5 Rtl5 Havcr2 Hpdl Aebp1 Prss54 Fam167a Tgds Bmp4 Krtap8-1 Tmem63c Mfng Cd27 Trappc1 Gnptab Grk5 Hivep1 Kif16b Phc3
Rnase11 Plat Septin6 Dazap1 Nog Rhpn1 Fsd2 Pla2g10 Hoxa10 Rac1 Cdan1 Eng Maf Ubr2 Marchf8 Ssbp2 Lef1 Acoxl Cyren Wdr11 Tmem237 Cabp4 Btbd18 Nuggc Kcna10
Cst6 Prpf38b Timp4 Tfr2 Ptprm Sox14 Entpd8 Tomm6 Asb16 Enam Pglyrp4 Gprc6a Fbxo44 Ankmy2 Ivl Cygb Cndp2 Fndc3b Fzr1 Med1 Baat Larp1 Twist2 Sumo1 Cartpt
Enkd1 Kcnn4 Ift43 Shld1 Pla2g2f Rad9a Psph Tbx20 Spata22 Dtx4 Higd2a Dlx3 Gpr139 Folr1 Ndufaf8 Evc2 Crlf2 Cimap1d Ak7 Fbxo25 Tedc1 Zfat Sstr2 Armcx1 Mplkip
Zbed4 Ptchd4 Fosb Marveld3 Rffl Fam124a Prdm8 Tmem184b Rtn4rl2 Rhag Ephb1 Naa38 Prg3 Ino80c Gabrr2 Klhl10 Stx11 Emx1 Pigq Exosc3 Ctbp2 Slc9b1 Cnnm2 Slc10a1 Pkdcc
Bicc1 Padi4 Krt27 Dcxr Prss35 Ace2 Rab32 P2ry13 Tdo2 Lmtk2 Crbn Cops7a Gin1 Pcnp Wdhd1 Myb Arl9 Mbd6 Chsy1 Thbs1 Slc35b4 Sack1d Npr3 Arhgef12 Rbm22
Dpy19l1 Sting1 Casc3 Notch3 Dbn1 Gp2 Nhlrc3 Cnot7 Atg7 Nck1 Cacna1f Vegfd Ccdc92 P3h1 Krit1 Ly86 Erf Krtap7-1 Fstl3 Ppp2r5c Duox2 Spata46 Pebp1 Zbtb46 Itsn2
Cer1 Rlim Pdp1 Gpr65 Zc3h11a Slc30a9 Cilk1 Tiparp Msh3 Calhm1 Cdk8 Prss55 Bysl Hpgds Zmym2 Abtb1 Atn1 Dstn Foxo4 Clcnkb Adamts9 Wnt11 Ift54 Msantd1 Arih2
Klf9 Ippk Ankfy1 Mycbp2 Ccr3 Negr1 Pole2 Sfmbt2 Gne Rasd1 Smim8 Rgl1 Tgfbr2 Plce1 Ebf1 Rnase12 Csnk2a2 Dnmbp Mmp11 Rb1cc1 Arl16 Tmem160 Cxadr Bbs1 Adamts1
Retreg2 Mybpc3 Grik5 Rnf31 Zc2hc1c Fcrla Fgf20 Anxa1 Irf3 Fam221a Brinp3 Camk4 Btbd7 Plekha8 Apobec1 Nt5e Agpat5 Hacl1 Ccl28 Cactin Rnf223 Scel Ebf2 Flt3 Lrrc30
Marchf3 Cacna2d2 Pgbd1 Gjb3 Eloa Spred2 Rnd2 Asb7 Rnf208 Il6 Ccn3 Pcgf1 Dgkq Ciao2b Tspan32 Tmem145 Cimap1b Prkab1 Lamp1 Cinp Sox4 Sema6c Fhod3 Lrrtm2 Cep83
Afdn Tox Disc1 Alg10 Dnase1 Ankub1 Ubqln4 Atf4 Hs3st3b1 Atp1a1 Wdr49 Ranbp10 Chst2 Ptgis Adrb2 Rgcc Tyro3 Adipoq Ptprs Cul5 Ppp1r35 Gabra5 Fbxl3 Ints10 Niban1
Sumf1 Krtap17-1 Amelx Arhgef16 Sphk1 Ncf1 Ift172 Cyp27a1 Crispld2 Got2 Spink13 Btbd8 Sox21 Nucb1 Pla2g4b Trappc2l Drd3 Ipo9 Fah Spz1 Cacnb2 Cabcoco1 Cysltr2 Dpf2 Dkk4
Cox15 Vcan Crx Dennd10 Lta Pde6b Mtap Sbsn Fzd5 Bloc1s6 Nudt19 Lcmt1 Ptpn14 Mtpap Adm2 Cabin1 Cdk9 Mief1 Taf9b Nr6a1 Cxcl17 Entr1 Ms4a3 Churc1 Tnfaip8l1
Arg2 Dcaf8 Fam185a Arhgap19 Gkn1 Naa10 Bbox1 Cln8 Zc3h8 Tnfrsf1a Luc7l Pms1 Tmem225 Akap10 Rnf168 Lmod3 Dnase1l2 Ascl5 Faf2 Lgr6 Fbn2 Csf3r Fam161b Bbs12 Rassf8
Ryk Ncoa5 Sbf1 Mcl1 Mapkapk3 Ptp4a1 Prss21 Grhl2 Tmub2 Fam53a Fhip2b Pmch Kdm3a Adam8 Dync2i1 Pibf1 Pde6a Dgat2l6 Ubtf Gpsm1 Spred1 Lancl2 Pate2 Il20rb Uggt1
Ube2f Sowaha Birc6 Lst1 Nub1 Sephs2 Calb1 Glmn Kcnab3 Lhx5 Actl7b Opa1 Arl5c Slc25a3 Flnc Crabp2 Cdkn1a Txndc5 Sack1h Ache Lrrc17 Fgd5 Zrsr2 Slc37a1 Mgst2
Lipe Rnf19b Clnk Mllt10 Gapvd1 Spryd4 Vldlr Etv6 Disp3 Calcb Serpinb10 Gpbar1
